Organism: Homo sapiens
Source: ChEA3 tissue library, endocrine glands
Content: genes co-expressed with the factor in samples of this tissue

Co-expressed genes (300):
ELK1, DLX2, SNX8, TRMT1, ZFTRAF1, DOHH, PHLDA2, SNAI1, SNX16, IER5, GRN, BBC3, RNF114, UAP1L1, CBARP, GALR2, SPATA25, SACK1G, VPS18, HEXB, LAMP1, UBALD2, SF3A2, MOB2, TBC1D22B,
GTPBP1, AMDHD2, PRNP, CREBRF, ACTR5, NPTN, PEA15, KDM5C, ERF, GPATCH3, ARHGAP23, CBX4, VAC14, DLG4, TMEM222, AP5Z1, MAPKAPK2, GDI1, THOC6, LATS2, CAVIN1, SLC43A1, MXD1, VASN, ZHX2,
RRP8, TSC1, PSORS1C1, CLCN7, TEAD1, FKBP15, CLCF1, ALOXE3, DVL2, AC006355.3, H1-10, MAFG, DPP7, RFX1, ZNF787, GGN, CRY1, ADNP2, ZBTB40, TSSC4, ZNF628, TET3, PI4K2A, RP11-456P18.2, YTHDF1,
MEX3C, CTU1, IQCJ, ZNF263, ELL, AC004945.1, PLEKHM2, CTNS, PPT1, GBA1, OVGP1, ZC3H3, NHLH1, GNPDA1, BAIAP2, PPP1R15A, GEM, ZNF300, RNF185, TNFRSF10D, FNDC11, SLC7A5P1, RHBDF1, DUSP8, PPRC1,
ADAT3, NRARP, ZNF207, GPBP1L1, GOLT1A, KYAT1, HRH1, TRIM62, SLC3A2, CDK5R1, ATP6V0E1, ZSWIM4, FBRS, PEPD, GPR176, ZBTB17, CDC37, AP000350.6, CREB5, SNAPC1, EPG5, TFAP2E, OR7E100P, WDR26, MAP3K19,
TEX10, ABHD17A, TRMT61A, FBXO28, LYPD1, ATP6V0D1, TMBIM6, TNFSF9, NFIL3, CSGALNACT2, RBM19, KRT18P4, ILRUN, STX3, RPL12P24, POU1F1, POU4F3, KPNA4, RRAGC, CEP295NL, AKIRIN2, ULBP1, NFKBIB, ATF4, ARL8A,
SIRT1, SERTAD1, SPATA2, CNTF, HBEGF, AMOTL2, M6PR, HDAC5, PIAS3, ATG14, MARK2P8, LY96, RAB7A, TRIR, NUTM2E, ZFYVE27, MED26, MEP1B, SAP30, CD300LB, PLEKHM1, XAB2, UBTD1, ADAM11, LINGO3,
DUSP4, ZNF670, ATP13A3, MAP7D2, DIP2B, SLC7A5P2, RP11-18B3.3, SRP72P2, PLAGL2, CTSA, GDPD5, GHC-602D8.2, TCF24, SYNDIG1L, TRIM3, RP11-397P13.6, SDC4, ATP6V1C1, ZNF155, RLF, SLC35A2, ULBP2, LITAF, FOXD4L1, SLC25A44,
CNP, CHD2, ATG2A, TP53INP1, ZNF317, PROCA1, A4GALT, PPDPF, SLC23A1, AOC2, QSOX2, CILP2, REC114, SOCS1, MAX, EFNB2, RFPL4A, SPRY4, RP11-45M22.4, WASHC2C, ZNF322P1, DEPDC7, NECTIN2, CBL, ARL8B,
SH2D5, RP11-779O18.2, RELT, MAP1LC3B, LRRC8E, FREY1, ZBTB2, MAFK, GLMP, ATP6V1H, ZNF280A, MCTP1, OGFOD1P1, SNX32, SLFN12, SCYL2, MFSD1, CBX5P1, LGALS8, TRHR, SFPQ, FAM193A, TMEM95, FASTKD5, CCDC17,
USP36, GLA, NPM1P26, NUDT17, TNKS2, KISS1, GRINA, CCNT2, FLCN, ATG3, GATAD2B, UCN, MYSM1, RBM42, OR2L13, TNFRSF12A, DDAH1, CHRM4, PAQR6, RNF145, LRRC37A15P, SQSTM1, TSC22D2, CCNT1, PNPLA2,
WASHC5, EID2, RP11-14I17.1, RP11-392O18.2, RP11-686D22.7, MPP3, CLDN19, ZNF79, IQCJ-SCHIP1, CLEC4A, CYBA, AFF4, ABHD16B, APOBEC4, RP11-727F15.14, GPR153, RP6-99M1.1, NEU1, OPN5, GBF1, CCDC85B, SYS1, MRPS15P1, FNIP1, RP11-737O24.3

Transcription factor: RARA (retinoic acid receptor alpha)
